GO term: negative regulation of fatty acid oxidation
Species: Sus scrofa
Database: Gene Ontology annotations
Description: Any process that stops, prevents, or reduces the frequency, rate or extent of fatty acid oxidation.
Identifier: GO:0046322
Synonyms: down regulation of fatty acid oxidation; down-regulation of fatty acid oxidation; downregulation of fatty acid oxidation
Parent terms: is a negative regulation of fatty acid metabolic process; is a regulation of fatty acid oxidation
Regulates: negatively regulates fatty acid oxidation
Child terms with annotated genes: negative regulation of fatty acid beta-oxidation (1)
Aspect: biological process
Evidence codes: IEA electronic annotation; ISS sequence or structural similarity

Genes annotated directly (3):
- SIRT4 (sirtuin 4): involved in, IEA
- ACACB (acetyl-CoA carboxylase beta): involved in, IEA
- SOX9 (SRY-box transcription factor 9): involved in, IEA; ISS
